Organism: Homo sapiens
Source: miEAA, GO Annotations indirect mature (part 2 of 2)

microRNAs, continued:
hsa-miR-4693-3p, hsa-miR-3180, hsa-miR-298, hsa-miR-4513, hsa-miR-6778-5p, hsa-miR-4712-5p, hsa-miR-4773, hsa-miR-3925-5p, hsa-miR-4762-5p, hsa-miR-4717-3p, hsa-miR-31-3p, hsa-miR-6780a-5p, hsa-miR-520e-3p, hsa-miR-518b, hsa-miR-1296-3p, hsa-miR-7160-5p, hsa-miR-5196-3p, hsa-miR-8086, hsa-miR-3143, hsa-miR-433-3p, hsa-miR-548aq-5p, hsa-miR-5000-3p, hsa-miR-19b-3p, hsa-miR-196b-5p, hsa-miR-6824-5p,
hsa-miR-33b-5p, hsa-miR-4730, hsa-miR-6720-3p, hsa-miR-3166, hsa-miR-4252, hsa-miR-548ad-5p, hsa-miR-3125, hsa-miR-7702, hsa-miR-610, hsa-miR-7157-3p, hsa-miR-4650-5p, hsa-miR-4499, hsa-miR-876-5p, hsa-miR-1245b-3p, hsa-miR-3154, hsa-miR-3914, hsa-miR-448, hsa-miR-186-3p, hsa-miR-7109-3p, hsa-miR-6842-5p, hsa-miR-4685-5p, hsa-miR-548x-5p, hsa-miR-199b-5p, hsa-miR-188-5p, hsa-miR-4263,
hsa-miR-6808-3p, hsa-miR-373-5p, hsa-miR-144-3p, hsa-miR-6860, hsa-miR-6887-3p, hsa-miR-6833-5p, hsa-miR-548i, hsa-miR-19b-2-5p, hsa-miR-548at-5p, hsa-miR-424-5p, hsa-miR-5591-5p, hsa-miR-583, hsa-miR-4799-3p, hsa-miR-4659b-3p, hsa-miR-4632-5p, hsa-miR-4483, hsa-miR-7156-5p, hsa-miR-4522, hsa-miR-6076, hsa-miR-4284, hsa-miR-16-1-3p, hsa-miR-6773-3p, hsa-miR-4290, hsa-miR-607, hsa-miR-195-3p,
hsa-miR-3657, hsa-miR-6883-3p, hsa-miR-4710, hsa-miR-6774-3p, hsa-miR-6731-5p, hsa-miR-363-3p, hsa-miR-4799-5p, hsa-miR-486-3p, hsa-miR-136-5p, hsa-miR-8073, hsa-miR-412-3p, hsa-let-7c-3p, hsa-miR-5692a, hsa-miR-4750-3p, hsa-miR-3184-5p, hsa-miR-331-3p, hsa-miR-4657, hsa-miR-4708-5p, hsa-miR-3664-5p, hsa-miR-4329, hsa-miR-6763-5p, hsa-miR-548b-3p, hsa-miR-375-3p, hsa-miR-423-5p, hsa-miR-4677-5p,
hsa-miR-4752, hsa-miR-1180-5p, hsa-miR-527, hsa-miR-578, hsa-miR-301a-3p, hsa-miR-520d-5p, hsa-miR-6513-5p, hsa-miR-555, hsa-miR-5695, hsa-miR-1470, hsa-miR-6779-5p, hsa-miR-1297, hsa-miR-4732-3p, hsa-miR-6867-3p, hsa-miR-875-3p, hsa-miR-1199-5p, hsa-miR-548as-5p, hsa-miR-6848-5p, hsa-miR-3529-5p, hsa-miR-3659, hsa-miR-588, hsa-miR-34a-3p, hsa-miR-192-3p, hsa-miR-3122, hsa-miR-4536-3p,
hsa-miR-548n, hsa-miR-4426, hsa-miR-1343-3p, hsa-miR-151a-3p, hsa-miR-34a-5p, hsa-miR-372-5p, hsa-miR-4316, hsa-miR-6889-3p, hsa-let-7i-5p, hsa-miR-6834-5p, hsa-miR-5691, hsa-miR-1207-3p, hsa-miR-1197, hsa-miR-7153-5p, hsa-miR-3192-3p, hsa-miR-33a-5p, hsa-miR-6511b-5p, hsa-miR-4649-5p, hsa-miR-4796-3p, hsa-miR-6769b-5p, hsa-miR-646, hsa-miR-611, hsa-miR-548y, hsa-miR-4466, hsa-miR-5699-3p,
hsa-miR-6870-5p, hsa-miR-5696, hsa-miR-338-3p, hsa-miR-7159-3p, hsa-miR-620, hsa-miR-6507-3p, hsa-miR-548ai, hsa-miR-15a-5p, hsa-miR-631, hsa-miR-1-3p, hsa-miR-6812-3p, hsa-miR-6760-5p, hsa-miR-96-5p, hsa-miR-6853-3p, hsa-miR-4793-3p, hsa-miR-185-5p, hsa-miR-3679-3p, hsa-miR-4715-3p, hsa-miR-4772-3p, hsa-miR-3609, hsa-miR-129-2-3p, hsa-miR-8081, hsa-miR-938, hsa-miR-518c-3p, hsa-miR-5703,
hsa-miR-3117-5p, hsa-miR-320e, hsa-miR-30b-5p, hsa-miR-519c-3p, hsa-miR-4294, hsa-miR-6810-3p, hsa-miR-5194, hsa-miR-4538, hsa-miR-374a-5p, hsa-miR-514a-5p, hsa-miR-6818-3p, hsa-miR-5699-5p, hsa-miR-1277-5p, hsa-miR-493-5p, hsa-miR-4697-3p, hsa-miR-154-5p, hsa-miR-7108-5p, hsa-miR-34c-5p, hsa-miR-6827-5p, hsa-miR-3142, hsa-miR-7159-5p, hsa-miR-6826-5p, hsa-miR-3926, hsa-miR-4804-3p, hsa-miR-6728-3p,
hsa-miR-548av-3p, hsa-miR-182-3p, hsa-miR-509-5p, hsa-miR-6758-5p, hsa-miR-141-5p, hsa-miR-4458, hsa-miR-3689e, hsa-miR-5001-3p, hsa-miR-1294, hsa-miR-5010-5p, hsa-miR-25-3p, hsa-miR-6748-5p, hsa-miR-6127, hsa-miR-30b-3p, hsa-miR-510-5p, hsa-miR-6767-3p, hsa-miR-5581-3p, hsa-miR-4475, hsa-miR-505-5p, hsa-miR-197-3p, hsa-miR-34b-5p, hsa-miR-4635, hsa-miR-3128, hsa-miR-5692b, hsa-miR-331-5p,
hsa-miR-767-5p, hsa-miR-4514, hsa-miR-6786-3p, hsa-miR-19a-5p, hsa-miR-4661-5p, hsa-miR-202-3p, hsa-miR-218-5p, hsa-miR-182-5p, hsa-miR-1184, hsa-miR-6511b-3p, hsa-miR-3074-5p, hsa-miR-1-5p, hsa-miR-520a-3p, hsa-miR-4736, hsa-miR-27b-3p, hsa-miR-378a-3p, hsa-miR-548g-5p, hsa-miR-199a-5p, hsa-miR-2054, hsa-miR-7154-5p, hsa-miR-4670-3p, hsa-miR-22-3p, hsa-miR-3179, hsa-miR-6805-3p, hsa-miR-4753-5p,
hsa-miR-3162-3p, hsa-miR-6509-5p, hsa-miR-485-3p, hsa-miR-4318, hsa-miR-4312, hsa-miR-3658, hsa-miR-5588-3p, hsa-miR-550b-2-5p, hsa-miR-3163, hsa-miR-6507-5p, hsa-miR-758-3p, hsa-miR-5698, hsa-miR-6884-5p, hsa-miR-2277-3p, hsa-miR-548ay-5p, hsa-miR-127-5p, hsa-miR-4673, hsa-miR-4694-3p, hsa-miR-3120-3p, hsa-miR-7973, hsa-miR-1246, hsa-miR-6134, hsa-miR-6877-3p, hsa-miR-6504-3p, hsa-miR-4537,
hsa-miR-5197-5p, hsa-miR-6089, hsa-miR-586, hsa-miR-6882-3p, hsa-miR-3183, hsa-miR-4301, hsa-miR-873-5p, hsa-miR-942-5p, hsa-miR-6809-5p, hsa-miR-508-5p, hsa-miR-4722-3p, hsa-miR-1288-5p, hsa-miR-6084, hsa-miR-6881-3p, hsa-miR-1205, hsa-miR-764, hsa-miR-217-5p, hsa-miR-378g, hsa-miR-1253, hsa-miR-196a-5p, hsa-miR-6878-3p, hsa-miR-3665, hsa-miR-874-5p, hsa-miR-5011-3p, hsa-miR-2467-3p,
hsa-miR-4289, hsa-miR-4720-5p, hsa-miR-5090, hsa-miR-6769a-5p, hsa-miR-4482-3p, hsa-miR-6124, hsa-miR-9500, hsa-miR-200b-3p, hsa-miR-519a-3p, hsa-miR-4496, hsa-miR-1227-3p, hsa-miR-664b-3p, hsa-miR-4721, hsa-miR-153-3p, hsa-miR-6716-5p, hsa-miR-3190-3p, hsa-miR-6086, hsa-miR-151a-5p, hsa-miR-199b-3p, hsa-miR-6756-5p, hsa-miR-589-5p, hsa-miR-7106-3p, hsa-miR-204-3p, hsa-miR-382-5p, hsa-miR-191-5p,
hsa-miR-6762-3p, hsa-miR-1322, hsa-miR-3678-3p, hsa-miR-202-5p, hsa-miR-1288-3p, hsa-miR-6747-5p, hsa-miR-1587, hsa-miR-921, hsa-miR-1976, hsa-miR-3188, hsa-miR-548f-5p, hsa-miR-3164, hsa-miR-571, hsa-miR-939-3p, hsa-miR-877-3p, hsa-miR-4308, hsa-miR-581, hsa-miR-130a-5p, hsa-miR-203a-3p, hsa-miR-524-5p, hsa-miR-335-3p, hsa-miR-6070, hsa-miR-6858-5p, hsa-miR-548ap-5p, hsa-miR-8082,
hsa-miR-6726-5p, hsa-miR-1225-3p, hsa-miR-8063, hsa-miR-4709-3p, hsa-miR-5697, hsa-miR-1276, hsa-miR-95-5p, hsa-miR-559, hsa-miR-5087, hsa-miR-548aw, hsa-miR-3622a-3p, hsa-miR-302b-5p, hsa-miR-4267, hsa-miR-4309, hsa-miR-548w, hsa-miR-148a-3p, hsa-miR-133b, hsa-miR-4504, hsa-miR-4268, hsa-miR-6851-3p, hsa-miR-4779, hsa-miR-920, hsa-miR-6837-5p, hsa-miR-371b-5p, hsa-miR-6738-5p,
hsa-miR-4646-5p, hsa-miR-3135b, hsa-miR-345-5p, hsa-miR-6746-5p, hsa-miR-365a-3p, hsa-miR-5196-5p, hsa-miR-23c, hsa-miR-4500, hsa-miR-4653-3p, hsa-miR-519d-5p, hsa-miR-542-3p, hsa-miR-145-5p, hsa-let-7g-5p, hsa-miR-4432, hsa-miR-4286, hsa-miR-3612, hsa-miR-3915, hsa-miR-877-5p, hsa-miR-4486, hsa-miR-126-3p, hsa-miR-3158-3p, hsa-miR-302a-5p, hsa-miR-4999-3p, hsa-miR-4683, hsa-miR-3126-3p,
hsa-miR-499a-3p, hsa-miR-502-5p, hsa-miR-630, hsa-miR-5584-3p, hsa-miR-3667-3p, hsa-let-7f-5p, hsa-miR-4659b-5p, hsa-miR-4293, hsa-miR-6514-3p, hsa-miR-1267, hsa-miR-128-1-5p, hsa-miR-518a-3p, hsa-miR-3646, hsa-miR-4473, hsa-miR-4689, hsa-miR-6855-3p, hsa-miR-3180-5p, hsa-miR-3116, hsa-miR-4660, hsa-miR-3175, hsa-miR-3149, hsa-miR-661, hsa-miR-4330, hsa-miR-4724-5p, hsa-miR-636,
hsa-miR-26b-5p, hsa-miR-6789-3p, hsa-miR-138-1-3p, hsa-miR-548d-3p, hsa-miR-4423-5p, hsa-miR-5587-5p, hsa-miR-7151-3p, hsa-miR-20a-5p, hsa-miR-1266-5p, hsa-miR-335-5p, hsa-miR-6878-5p, hsa-miR-3663-5p, hsa-miR-3187-5p, hsa-miR-890, hsa-let-7a-2-3p, hsa-miR-7113-3p, hsa-miR-5003-5p, hsa-miR-889-3p, hsa-miR-1301-3p, hsa-miR-4664-5p, hsa-miR-7704, hsa-miR-6783-5p, hsa-miR-6855-5p, hsa-miR-1257, hsa-miR-20b-5p,
hsa-miR-5001-5p, hsa-miR-561-3p, hsa-miR-1304-3p, hsa-miR-6893-3p, hsa-miR-1303, hsa-miR-6810-5p, hsa-miR-7703, hsa-miR-522-3p, hsa-miR-2113, hsa-miR-450a-1-3p, hsa-miR-519b-3p, hsa-miR-544b, hsa-miR-4769-5p, hsa-miR-224-3p, hsa-miR-490-3p, hsa-miR-4668-3p, hsa-miR-6793-3p, hsa-miR-5572, hsa-miR-6867-5p, hsa-miR-548ar-5p, hsa-miR-4654, hsa-miR-4515, hsa-miR-18a-5p, hsa-miR-3928-5p, hsa-miR-4662a-5p,
hsa-miR-642b-3p, hsa-miR-619-5p, hsa-miR-525-3p, hsa-miR-6868-3p, hsa-miR-379-3p, hsa-miR-3654, hsa-miR-8089, hsa-miR-5589-5p, hsa-miR-500b-3p, hsa-miR-6069, hsa-miR-4451, hsa-miR-570-5p, hsa-miR-100-3p, hsa-miR-6816-5p, hsa-miR-6729-5p, hsa-miR-6831-5p, hsa-miR-516a-5p, hsa-miR-6827-3p, hsa-miR-3177-3p, hsa-miR-552-5p, hsa-miR-6852-5p, hsa-miR-4256, hsa-miR-6872-3p, hsa-miR-7-2-3p, hsa-miR-4671-5p,
hsa-miR-219a-1-3p, hsa-miR-6789-5p, hsa-miR-6893-5p, hsa-miR-379-5p, hsa-miR-146b-5p, hsa-miR-6735-5p, hsa-miR-4797-5p, hsa-miR-1233-5p, hsa-miR-4724-3p, hsa-miR-634, hsa-miR-31-5p, hsa-miR-6794-3p, hsa-miR-329-3p, hsa-miR-6885-3p, hsa-miR-616-5p, hsa-miR-1237-5p, hsa-miR-6794-5p, hsa-miR-1321, hsa-miR-4795-5p, hsa-miR-4795-3p, hsa-miR-23a-3p, hsa-miR-6722-3p, hsa-miR-562, hsa-miR-4775, hsa-miR-642a-3p,
hsa-miR-193a-5p, hsa-miR-4453, hsa-miR-6833-3p, hsa-miR-6088, hsa-miR-30d-3p, hsa-miR-7106-5p, hsa-miR-8061, hsa-miR-6716-3p, hsa-miR-3908, hsa-miR-454-5p, hsa-miR-6845-5p, hsa-miR-6880-5p, hsa-miR-6715b-3p, hsa-miR-3689a-5p, hsa-miR-5688, hsa-miR-4743-5p, hsa-miR-338-5p, hsa-miR-6835-3p, hsa-miR-27a-3p, hsa-miR-4276, hsa-miR-3187-3p, hsa-miR-130b-5p, hsa-miR-4704-5p, hsa-miR-6744-3p, hsa-miR-6886-5p,
hsa-miR-548q, hsa-miR-892b, hsa-miR-1207-5p, hsa-miR-4753-3p, hsa-miR-2115-3p, hsa-miR-526b-3p, hsa-miR-4695-5p, hsa-miR-6892-5p, hsa-miR-6840-3p, hsa-miR-148b-3p, hsa-miR-5580-5p, hsa-miR-4481, hsa-miR-493-3p, hsa-miR-606, hsa-miR-377-5p, hsa-miR-326, hsa-miR-149-3p, hsa-miR-612, hsa-miR-24-3p, hsa-miR-411-3p, hsa-miR-6779-3p, hsa-miR-1914-5p, hsa-miR-1324, hsa-miR-3689f, hsa-miR-155-3p,
hsa-miR-6808-5p, hsa-miR-653-5p, hsa-miR-4697-5p, hsa-miR-1293, hsa-miR-1272, hsa-miR-6862-3p, hsa-miR-4450, hsa-miR-466, hsa-miR-485-5p, hsa-miR-885-5p, hsa-miR-6822-5p, hsa-miR-4749-5p, hsa-miR-4531, hsa-miR-1298-5p, hsa-miR-3161, hsa-miR-4667-3p, hsa-miR-7154-3p, hsa-miR-1225-5p, hsa-miR-605-3p, hsa-miR-8080, hsa-miR-7111-5p, hsa-miR-3133, hsa-miR-371a-5p, hsa-miR-92b-3p, hsa-miR-4295,
hsa-miR-6771-3p, hsa-miR-7843-5p, hsa-miR-6792-5p, hsa-miR-3180-3p, hsa-miR-6777-3p, hsa-miR-5003-3p, hsa-miR-6853-5p, hsa-miR-4418, hsa-miR-5189-3p, hsa-miR-20a-3p, hsa-miR-6715a-3p, hsa-miR-7156-3p, hsa-miR-3622b-5p, hsa-miR-506-5p, hsa-miR-6888-5p, hsa-let-7a-5p, hsa-miR-744-5p, hsa-miR-4436b-3p, hsa-miR-3158-5p, hsa-miR-92a-2-5p, hsa-miR-129-1-3p, hsa-miR-6757-5p, hsa-miR-32-5p, hsa-miR-513c-5p, hsa-miR-183-5p,
hsa-miR-4786-3p, hsa-miR-95-3p, hsa-miR-27a-5p, hsa-miR-708-5p, hsa-miR-3919, hsa-miR-8054, hsa-miR-4770, hsa-miR-455-3p, hsa-miR-6864-5p, hsa-miR-376c-3p, hsa-miR-6742-5p, hsa-miR-618, hsa-miR-664a-3p, hsa-miR-499b-3p, hsa-miR-6083, hsa-miR-4441, hsa-miR-5047, hsa-miR-203a-5p, hsa-miR-655-3p, hsa-miR-143-5p, hsa-miR-137-3p, hsa-miR-3155a, hsa-miR-6775-5p, hsa-miR-126-5p, hsa-miR-6745,
hsa-miR-3922-5p, hsa-miR-4314, hsa-miR-3943, hsa-miR-6787-3p, hsa-miR-517a-3p, hsa-miR-4434, hsa-miR-3680-5p, hsa-miR-548e-3p, hsa-miR-1258, hsa-miR-3184-3p, hsa-miR-6766-5p, hsa-miR-548ab, hsa-miR-8072, hsa-miR-33a-3p, hsa-miR-17-5p, hsa-miR-1296-5p, hsa-miR-4707-3p, hsa-miR-345-3p, hsa-miR-665, hsa-miR-6734-3p, hsa-miR-7855-5p, hsa-miR-6761-5p, hsa-miR-340-5p, hsa-miR-4720-3p, hsa-miR-3929,
hsa-miR-4684-5p, hsa-miR-5590-5p, hsa-miR-7157-5p, hsa-miR-4488, hsa-miR-4525, hsa-miR-4536-5p, hsa-miR-187-3p, hsa-miR-3684, hsa-miR-342-3p, hsa-miR-769-3p, hsa-miR-3622b-3p, hsa-miR-10a-5p, hsa-miR-216a-5p, hsa-miR-4280, hsa-miR-548b-5p, hsa-miR-4270, hsa-miR-3167, hsa-miR-203b-3p, hsa-miR-3198, hsa-miR-500a-3p, hsa-miR-5004-5p, hsa-miR-4501, hsa-miR-208a-5p, hsa-miR-6847-5p, hsa-miR-1250-3p,
hsa-miR-3065-5p, hsa-miR-513b-5p, hsa-miR-6727-5p, hsa-miR-3714, hsa-miR-152-5p, hsa-miR-4491, hsa-miR-136-3p, hsa-miR-4533, hsa-miR-4474-3p, hsa-miR-548z, hsa-miR-488-3p, hsa-miR-19a-3p, hsa-miR-548bb-3p, hsa-miR-6068, hsa-miR-29b-2-5p, hsa-miR-6734-5p, hsa-miR-6733-5p, hsa-miR-6797-5p, hsa-miR-656-3p, hsa-miR-6769b-3p, hsa-miR-6738-3p, hsa-miR-4650-3p, hsa-miR-3150b-3p, hsa-miR-2681-5p, hsa-miR-1229-5p,
hsa-miR-205-3p, hsa-miR-671-5p, hsa-miR-539-3p, hsa-miR-4725-5p, hsa-miR-195-5p, hsa-miR-6768-5p, hsa-miR-5580-3p, hsa-miR-6765-5p, hsa-miR-370-3p, hsa-miR-16-5p, hsa-miR-150-5p, hsa-miR-5088-5p, hsa-miR-223-5p, hsa-miR-451b, hsa-miR-516b-5p, hsa-miR-7161-5p, hsa-miR-759, hsa-miR-4472, hsa-miR-711, hsa-miR-1279, hsa-miR-30e-5p, hsa-miR-4659a-3p, hsa-miR-3170, hsa-miR-591, hsa-miR-212-3p,
hsa-miR-30c-5p, hsa-miR-4639-3p, hsa-miR-15b-3p, hsa-miR-3660, hsa-miR-19b-1-5p, hsa-miR-4307, hsa-miR-504-5p, hsa-miR-6797-3p, hsa-miR-18b-3p, hsa-miR-6888-3p, hsa-miR-512-3p, hsa-miR-6821-3p, hsa-miR-4700-3p, hsa-miR-215-5p, hsa-miR-1468-3p, hsa-miR-139-3p, hsa-miR-4421, hsa-miR-1537-5p, hsa-miR-4668-5p, hsa-miR-5006-5p, hsa-miR-193b-3p, hsa-miR-6781-3p, hsa-miR-4317, hsa-miR-2682-3p, hsa-miR-551b-5p,
hsa-miR-5700, hsa-miR-1307-3p, hsa-miR-4738-3p, hsa-miR-548u, hsa-miR-514b-5p, hsa-miR-1255b-2-3p, hsa-miR-1273h-5p, hsa-miR-548m, hsa-miR-4766-5p, hsa-miR-105-5p, hsa-miR-4534, hsa-miR-497-5p, hsa-miR-887-5p, hsa-miR-383-3p, hsa-miR-6511a-5p, hsa-miR-520h, hsa-miR-3667-5p, hsa-miR-4706, hsa-miR-92a-1-5p, hsa-miR-3937, hsa-miR-4709-5p, hsa-miR-4722-5p, hsa-miR-4438, hsa-miR-222-3p, hsa-miR-670-5p,
hsa-miR-6851-5p, hsa-miR-7112-5p, hsa-miR-1264, hsa-miR-3120-5p, hsa-miR-4768-3p, hsa-miR-649, hsa-miR-509-3p, hsa-miR-6774-5p, hsa-miR-320b, hsa-miR-15b-5p, hsa-miR-548a-5p, hsa-miR-6890-3p, hsa-miR-4674, hsa-miR-25-5p, hsa-miR-6126, hsa-miR-3135a, hsa-miR-411-5p, hsa-miR-4272, hsa-miR-7974, hsa-miR-3617-3p, hsa-miR-8085, hsa-miR-544a, hsa-miR-6857-5p, hsa-miR-558, hsa-miR-483-5p,
hsa-miR-1252-3p, hsa-miR-449c-3p, hsa-miR-323a-3p, hsa-miR-130b-3p, hsa-miR-519d-3p, hsa-miR-1244, hsa-miR-4436a, hsa-miR-3177-5p, hsa-miR-6856-5p, hsa-miR-6515-3p, hsa-miR-570-3p, hsa-miR-92a-3p, hsa-miR-3173-3p, hsa-miR-4467, hsa-miR-30a-3p

microRNA set: nuclear envelope (GO:0005635)
